# GO0030136 clathrin coated vesicle

Organism: Mus musculus
Source: miEAA, miRWalk GO mature

microRNAs (19):
- mmu-miR-136-5p
- mmu-miR-149-5p
- mmu-miR-301b-3p
- mmu-miR-223-3p
- mmu-miR-9-5p
- mmu-miR-155-5p
- mmu-miR-758-3p
- mmu-miR-181a-5p
- mmu-miR-17-5p
- mmu-miR-324-3p
- mmu-miR-34b-5p
- mmu-miR-15a-5p
- mmu-miR-362-5p
- mmu-miR-30e-5p
- mmu-miR-124-3p
- mmu-miR-297a-5p
- mmu-miR-26a-5p
- mmu-miR-340-5p
- mmu-miR-19b-3p
